Compounds and their targets, Probes & Drugs
Organism: Homo sapiens

Spastazolin: SPAST (inhibitor; biochemical pActivity 7.0)
PD138383: SPEB (biochemical pActivity 4.97)
PD195312: SPEB (inhibitor; covalent)
ES-285: SPHK1 (biochemical pActivity 5.15)
DIMETHYLSPINGOSINE: SPHK1 (biochemical pActivity 5.24; cellular pActivity 5.22); SPHK2 (biochemical pActivity 4.79; cellular pActivity 4.88); LEF (cellular pActivity 5.64)
PD178273: SPHK1 (biochemical pActivity 5.3)
NN-dimethyl-D-erythrosphingosine: SPHK1 (biochemical pActivity 5.3); SPHK2 (biochemical pActivity 4.92); TRPM3 (agonist)
PD178389: SPHK1 (biochemical pActivity 5.4)
SPHINGOSINE: SPHK1 (biochemical pActivity 5.52)
PD178275: SPHK1 (biochemical pActivity 5.66)
PD178379: SPHK1 (biochemical pActivity 5.85; cellular pActivity 5.85); SPHK2 (biochemical pActivity 4.51; cellular pActivity 4.51)
SKI-178: SPHK1 (biochemical pActivity 5.88; cellular pActivity 5.52)
SKI-I: SPHK1 (biochemical pActivity 5.97)
PMID27539678-Compound-17: SPHK1 (biochemical pActivity 7.17)
SK1-IN-1: SPHK1 (biochemical pActivity 7.24); CYP2C19 (biochemical pActivity 5.85)
Amgen-23: SPHK1 (biochemical pActivity 7.7); SPHK2 (biochemical pActivity 5.8)
PMID27539678-Compound-9: SPHK1 (cellular pActivity 4.77)
CAY10621: SPHK1 (cellular pActivity 5.5)
ABC294735: SPHK1 (cellular pActivity 5.5); SPHK2 (cellular pActivity 5.38)
SLP-7111228: SPHK1 (cellular pActivity 7.32)
MP-A08: SPHK1 (inhibitor; biochemical pActivity 4.57; cellular pActivity 4.57); SPHK2 (inhibitor; biochemical pActivity 5.16; cellular pActivity 5.16)
compound 27d [PMID: 28231433]: SPHK1 (inhibitor; biochemical pActivity 5.01; cellular pActivity 5.43); SPHK2 (inhibitor; biochemical pActivity 6.84)
SLC4101431: SPHK1 (inhibitor; biochemical pActivity 5.05); SPHK2 (inhibitor; biochemical pActivity 7.05)
SK1-I: SPHK1 (inhibitor; biochemical pActivity 5.0; cellular pActivity 5.0); SPHK2 (cellular pActivity 5.0)
SLM6071469: SPHK1 (inhibitor; biochemical pActivity 5.19); SPHK2 (inhibitor; biochemical pActivity 7.05)
compound 55 [PMID: 30889352]: SPHK1 (inhibitor; biochemical pActivity 5.38; cellular pActivity 5.38); SPHK2 (inhibitor; biochemical pActivity 7.39; cellular pActivity 7.39)
compound 60 [PMID: 30889352]: SPHK1 (inhibitor; biochemical pActivity 5.63; cellular pActivity 5.63); SPHK2 (inhibitor; biochemical pActivity 7.51; cellular pActivity 7.51)
compound 59 [PMID: 30889352]: SPHK1 (inhibitor; biochemical pActivity 6.12; cellular pActivity 6.12); SPHK2 (inhibitor; biochemical pActivity 7.77; cellular pActivity 7.77)
compound 28 [PMID: 35439002]: SPHK1 (inhibitor; biochemical pActivity 7.72)
compound 49 [PMID: 30889352]: SPHK1 (inhibitor; biochemical pActivity 7.85; cellular pActivity 7.85); SPHK2 (inhibitor; biochemical pActivity 7.8; cellular pActivity 7.8)
Imidamide derivative 1: SPHK2 (biochemical pActivity 4.59; cellular pActivity 4.58); SPHK1 (biochemical pActivity 6.96; cellular pActivity 6.96)
K145: SPHK2 (biochemical pActivity 5.19; cellular pActivity 5.19)
PMID27539678-Compound-10: SPHK2 (biochemical pActivity 5.3); SPHK1 (cellular pActivity 5.28)
SLC5111312 hydrochloride: SPHK2 (biochemical pActivity 5.94); SPHK1 (biochemical pActivity 6.14)
CHEMBL2407198: SPHK2 (biochemical pActivity 6.41); SPHK1 (biochemical pActivity 8.0; cellular pActivity 6.55)
SphK2-IN-1: SPHK2 (biochemical pActivity 6.44)
SLM6031434: SPHK2 (cellular pActivity 6.43)
SphK2-IN-2: SPHK2 (cellular pActivity 6.63)
ROMe: SPHK2 (inhibitor; biochemical pActivity 4.68)
opaganib: SPHK2 (inhibitor; biochemical pActivity 5.01; cellular pActivity 5.01; drug target)
